Organism: Homo sapiens
Source: Enrichr library PFOCR Pathways 2023
Set type: genes read from a pathway figure of a published paper
Resource: https://pfocr.wikipathways.org/

Genes (13):
- GEN1 (GEN1 structure-specific endonuclease)
- RMI2 (RecQ mediated genome instability 2)
- GC (GC vitamin D binding protein)
- BRCA1 (BRCA1 DNA repair associated)
- BLM (BLM RecQ like helicase)
- RAD51 (RAD51 recombinase)
- RMI1 (RecQ mediated genome instability 1)
- WRN (WRN RecQ like helicase)
- SLX4 (SLX4 structure-specific endonuclease subunit)
- BRCA2 (BRCA2 DNA repair associated)
- MUS81 (MUS81 structure-specific endonuclease subunit)
- DNA2 (DNA replication helicase/nuclease 2)
- PALB2 (partner and localizer of BRCA2)

Set: PMC8070205 F2
Study: PMC8070205
